Gene list: Glaucoma, Primary Open Angle
Species: Homo sapiens
Database: Enrichr library DisGeNET
Set type: genes associated with a disease
Resource: https://www.disgenet.org

Genes (145):
- ABCA1 (ATP binding cassette subfamily A member 1)
- ABCC4 (ATP binding cassette subfamily C member 4 (PEL blood group))
- ABO (ABO, alpha 1-3-N-acetylgalactosaminyltransferase and alpha 1-3-galactosyltransferase)
- ADAMTS10 (ADAM metallopeptidase with thrombospondin type 1 motif 10)
- ADAMTSL3 (ADAMTS like 3)
- ADRB2 (adrenoceptor beta 2)
- AFAP1 (actin filament associated protein 1)
- ANGPTL7 (angiopoietin like 7)
- APEX1 (apurinic/apyrimidinic endodeoxyribonuclease 1)
- APOE (apolipoprotein E)
- ASB10 (ankyrin repeat and SOCS box containing 10)
- ATOH7 (atonal bHLH transcription factor 7)
- ATP10A (ATPase phospholipid transporting 10A (putative))
- ATXN2 (ataxin 2)
- BIRC6 (baculoviral IAP repeat containing 6)
- CARD10 (caspase recruitment domain family member 10)
- CAT (catalase)
- CAV1 (caveolin 1)
- CAV2 (caveolin 2)
- CCL16 (C-C motif chemokine ligand 16)
- CCN2 (cellular communication network factor 2)
- CDC7 (cell division cycle 7)
- CDKN2A (cyclin dependent kinase inhibitor 2A)
- CDKN2B (cyclin dependent kinase inhibitor 2B)
- CDKN2B-AS1 (CDKN2B and CDKN2A antisense cis and trans regulatory RNA 1)
- CLU (clusterin)
- CNTN4 (contactin 4)
- CNTNAP4 (contactin associated protein family member 4)
- COL15A1 (collagen type XV alpha 1 chain)
- COL18A1 (collagen type XVIII alpha 1 chain)
- COL1A1 (collagen type I alpha 1 chain)
- COL8A2 (collagen type VIII alpha 2 chain)
- CYP1B1 (cytochrome P450 family 1 subfamily B member 1)
- CYP27A1 (cytochrome P450 family 27 subfamily A member 1)
- CYP46A1 (cytochrome P450 family 46 subfamily A member 1)
- DCLK1 (doublecortin like kinase 1)
- EDN1 (endothelin 1)
- EDNRA (endothelin receptor type A)
- EFEMP1 (EGF-like fibulin extracellular matrix protein 1)
- EGR1 (early growth response 1)
- ELN (elastin)
- ELOVL5 (ELOVL fatty acid elongase 5)
- ESR2 (estrogen receptor 2)
- FNDC3B (fibronectin type III domain containing 3B)
- FOXC1 (forkhead box C1)
- FUT7 (fucosyltransferase 7)
- GALC (galactosylceramidase)
- GAS1 (growth arrest specific 1)
- GAS7 (growth arrest specific 7)
- GLC1B (glaucoma 1, open angle, B (adult-onset))
- GLC1C (glaucoma 1, open angle, C)
- GLC1D (glaucoma 1, open angle, D (adult-onset))
- GLC1J (glaucoma 1, open angle, J (juvenile-onset))
- GLC1L
- GLC3B (glaucoma 3, primary infantile, B)
- GMDS (GDP-mannose 4,6-dehydratase)
- GSTK1 (glutathione S-transferase kappa 1)
- GSTM1 (glutathione S-transferase mu 1)
- GSTM2 (glutathione S-transferase mu 2)
- GSTP1 (glutathione S-transferase pi 1)
- GSTT1 (glutathione S-transferase theta 1)
- GUCY1A1 (guanylate cyclase 1 soluble subunit alpha 1)
- HK2 (hexokinase 2)
- HLA-DQB1 (major histocompatibility complex, class II, DQ beta 1)
- HLA-DRB1 (major histocompatibility complex, class II, DR beta 1)
- HPGDS (hematopoietic prostaglandin D synthase)
- HSPB1 (heat shock protein family B (small) member 1)
- HSPB2 (heat shock protein family B (small) member 2)
- HSPB3 (heat shock protein family B (small) member 3)
- HTC2 (hypertrichosis 2 (generalized, congenital))
- IL17B (interleukin 17B)
- IL1A (interleukin 1 alpha)
- IL1B (interleukin 1 beta)
- IL20 (interleukin 20)
- IL20RB (interleukin 20 receptor subunit beta)
- ITGA5 (integrin subunit alpha 5)
- ITGAV (integrin subunit alpha V)
- ITPR3 (inositol 1,4,5-trisphosphate receptor type 3)
- LDLR (low density lipoprotein receptor)
- LHCGR (luteinizing hormone/choriogonadotropin receptor)
- LMX1B (LIM homeobox transcription factor 1 beta)
- LOXL1 (lysyl oxidase like 1)
- LTBP2 (latent transforming growth factor beta binding protein 2)
- MBP (myelin basic protein)
- MMP1 (matrix metallopeptidase 1)
- MMP12 (matrix metallopeptidase 12)
- MMP9 (matrix metallopeptidase 9)
- MPP7 (MAGUK p55 scaffold protein 7)
- MT-CO1 (mitochondrially encoded cytochrome c oxidase I)
- MT-CO2 (mitochondrially encoded cytochrome c oxidase II)
- MTHFR (methylenetetrahydrofolate reductase)
- MUTYH (mutY DNA glycosylase)
- MYOC (myocilin)
- NANOS2 (nanos C2HC-type zinc finger 2)
- NOS2 (nitric oxide synthase 2)
- NOS3 (nitric oxide synthase 3)
- NTF4 (neurotrophin 4)
- NTM (neurotrimin)
- OCLM
- OGG1 (8-oxoguanine DNA glycosylase)
- OPA1 (OPA1 mitochondrial dynamin like GTPase)
- OPTC (opticin)
- OPTN (optineurin)
- PADI2 (peptidyl arginine deiminase 2)
- PAH (phenylalanine hydroxylase)
- PDIA5 (protein disulfide isomerase family A member 5)
- PEX5 (peroxisomal biogenesis factor 5)
- PKHD1 (PKHD1 ciliary IPT domain containing fibrocystin/polyductin)
- PLA2G4A (phospholipase A2 group IVA)
- PLB1 (phospholipase B1)
- PLXDC2 (plexin domain containing 2)
- PMM2 (phosphomannomutase 2)
- PPID (peptidylprolyl isomerase D)
- PPIF (peptidylprolyl isomerase F)
- PTGFR (prostaglandin F receptor)
- PTGS1 (prostaglandin-endoperoxide synthase 1)
- PTGS2 (prostaglandin-endoperoxide synthase 2)
- RPGRIP1 (RPGR interacting protein 1)
- RPN2 (ribophorin II)
- SEMA6A (semaphorin 6A)
- SIX1 (SIX homeobox 1)
- SIX6 (SIX homeobox 6)
- SLCO6A1 (solute carrier organic anion transporter family member 6A1)
- SOAT1 (sterol O-acyltransferase 1)
- SPOCK1 (SPARC (osteonectin), cwcv and kazal like domains proteoglycan 1)
- SPP1 (secreted phosphoprotein 1)
- SRBD1 (S1 RNA binding domain 1)
- TBK1 (TANK binding kinase 1)
- TGFB1 (transforming growth factor beta 1)
- TGFB2 (transforming growth factor beta 2)
- TGFBR3 (transforming growth factor beta receptor 3)
- TGM2 (transglutaminase 2)
- TIMP1 (TIMP metallopeptidase inhibitor 1)
- TLR4 (toll like receptor 4)
- TMCO1 (transmembrane and coiled-coil domains 1)
- TMTC2 (transmembrane O-mannosyltransferase targeting cadherins 2)
- TNF (tumor necrosis factor)
- TP53 (tumor protein p53)
- TXNRD2 (thioredoxin reductase 2)
- VAV2 (vav guanine nucleotide exchange factor 2)
- VAV3 (vav guanine nucleotide exchange factor 3)
- VEGFC (vascular endothelial growth factor C)
- WDR36 (WD repeat domain 36)
- XRCC1 (X-ray repair cross complementing 1)
- ZNF469 (zinc finger protein 469)
